Organism: Drosophila melanogaster
Source: Alliance of Genome Resources curated wild-type expression

Genes expressed here (1):
- gce (germ cell-expressed bHLH-PAS): (adult stage, in situ reporter) PMID:28522854

Structure: fan-shaped body layer 4
Fourth-most ventral layer of the fan-shaped body.
Identifier: FBbt:00007491
Synonyms: fan shaped body layer 4
Parent terms: is a fan-shaped body layer; part of adult ventral fan-shaped body
